IL17RC (Homo sapiens): relations recorded in MSigDB transcription factor motif sets

IL17RC has its expression controlled by IRF1; MAZ; MEIS1; SMAD4; SP1; ZIC2.